Organism: Sus scrofa
Source: Gene Ontology annotations
Aspect: biological process
Evidence codes: IEA electronic annotation; ISS sequence or structural similarity

Genes annotated directly (3):
- ITGB1 (integrin subunit beta 1): involved in, IEA; ISS
- SVEP1 (sushi, von Willebrand factor type A, EGF and pentraxin domain containing 1): involved in, IEA
- ADM (adrenomedullin): involved in, IEA

Further genes annotated to more specific terms (1):
- DOCK5 (dedicator of cytokinesis 5)

GO term: negative regulation of vasoconstriction
Any process that stops, prevents, or reduces the frequency, rate or extent of vasoconstriction.
Identifier: GO:0045906
Synonyms: down regulation of vasoconstriction; down-regulation of vasoconstriction; downregulation of vasoconstriction
Parent terms: is a regulation of vasoconstriction; is a negative regulation of multicellular organismal process
Regulates: negatively regulates vasoconstriction
Child terms with annotated genes: negative regulation of vascular associated smooth muscle contraction (1)
